cell cycle progression in anaphase: arrested
Saccharomyces cerevisiae S288C, Saccharomyces Genome Database phenotype annotations

Progression of cells through anaphase during M phase of the mitotic cell cycle.

Genes whose perturbation gives this phenotype (4):
- NUD1 (Nud1p): conditional, classical genetics, elevated temperature (37°C), 90% arrest as large-budded cells, 10-20% of which contain an elongated bud PMID:11101520; overexpression, classical genetics, cells arrest with anaphase spindles and separated nuclei PMID:11101520; overexpression, classical genetics, results in an anaphase arrest in the presence of wt NUD1 PMID:23579499
- CDC5 (polo kinase CDC5): reduction of function, classical genetics, chloromethylketone (CMK) PMID:18022565
- SMC5 (DNA repair ATPase SMC5): conditional, classical genetics, reduced temperature (18°C) | alpha factor block release, synchronized cells show similar kinetics of DNA replication and mitotic entry compared with wt but a PMID:25135640
- TUB2 (beta-tubulin): conditional, classical genetics, reduced temperature (18°C) | alpha factor block release, synchronized cells show similar kinetics of DNA replication and mitotic entry compared with wt but a PMID:25135640
